Relations of Homo sapiens FBXW9 in curated interaction databases, through Pathway Commons

FBXW9 interacts with APP (BioGRID) [PMID 21832049]; CCT2 (BioGRID) [PMID 33961781]; CCT3 (BioGRID) [PMID 33961781]; CCT4 (BioGRID) [PMID 33961781]; CCT5 (BioGRID) [PMID 33961781]; CCT6A (BioGRID) [PMID 33961781]; CCT6B (BioGRID) [PMID 33961781]; CCT7 (BioGRID) [PMID 33961781]; CCT8 (BioGRID) [PMID 33961781]; COPS5 (IntAct/BioGRID) [PMID 21145461]; COPS6 (IntAct/BioGRID) [PMID 19615732, 21145461]; CUL1 (IntAct/BioGRID) [PMID 21145461, 29103612, 33961781]; DNAJA2 (BioGRID) [PMID 33961781]; HERC5 (BioGRID) [PMID 35671810]; NUP210P1 (BioGRID) [PMID 33961781]; PRKN (BioGRID) [PMID 35256949]; RBX1 (BioGRID) [PMID 33504946]; SKP1 (IntAct/BioGRID) [PMID 19159283, 27705803, 30596474, 33961781]; TCP1 (BioGRID) [PMID 33961781]; TTC9C (BioGRID) [PMID 33961781]; TXNDC9 (BioGRID) [PMID 33961781].
FBXW9 is in a complex with CUL1 (IntAct) [PMID 14681455, 15520277]; RBX1 (IntAct) [PMID 14681455, 15520277]; SKP1 (IntAct) [PMID 14681455, 15520277].